Organism: Homo sapiens
Source: DSigDB
Evidence: approved drug, ChEMBL activity

Targets (1):
- TP53 (tumor protein p53): Potency 10000.0 nM

Compound: furazolidone
